Structure: Z4.aa
Species: Caenorhabditis elegans
Database: WormBase anatomy annotations
Description: post-embryonic cell of pedigree Z4.aa
Identifier: WBbt:0007687
Parent terms: is a post-embryonic cell

Genes expressed here (2):
- hlh-2 (Helix-loop-helix protein hlh-2): WBPaper00024330
- lin-12 (lin-12/Notch intracellular domain): WBPaper00002277
